# regulation of cardiac muscle contraction by regulation of the release of sequestered calcium ion

Organism: Homo sapiens
Source: Harmonizome dataset GO Biological Process Annotations
Set type: biological process
Association: gene-biological process associations from curated gene annotations
Measurement: association by literature curation

Any process that modulates the frequency, rate or extent of cardiac muscle contraction via the regulation of the release of sequestered calcium ion by sarcoplasmic reticulum into cytosol. The sarcoplasmic reticulum is the endoplasmic reticulum of striated muscle, specialised for the sequestration of calcium ions that are released upon receipt of a signal relayed by the T tubules from the neuromuscular junction. (Gene Ontology, GO_0010881)

Genes (15):
- ANK2 (ankyrin 2)
- ATP1A2 (ATPase Na+/K+ transporting subunit alpha 2)
- CACNA1C (calcium voltage-gated channel subunit alpha1 C)
- CAMK2D (calcium/calmodulin dependent protein kinase II delta)
- CASQ2 (calsequestrin 2)
- CLIC2 (CLIC family member 2)
- DMD (dystrophin)
- FKBP1B (FKBP prolyl isomerase 1B)
- GSTM2 (glutathione S-transferase mu 2)
- GSTO1 (glutathione S-transferase omega 1)
- HRC (histidine rich calcium binding protein)
- PLN (phospholamban)
- PRKACA (protein kinase cAMP-activated catalytic subunit alpha)
- RYR2 (ryanodine receptor 2)
- SLC8A1 (solute carrier family 8 member A1)

Link: http://amigo.geneontology.org/amigo/term/GO:0010881
